Organism: Homo sapiens
Source: Alliance of Genome Resources disease annotations
Evidence codes: IAGP association of genotype and phenotype

Associated genes (1):
- KIF26A (kinesin family member 26A): implicated, IAGP

Disease: complex cortical dysplasia with other brain malformations 11
A complex cortical dysplasia with other brain malformations characterized by dilated ventricles and reduced white matter and associated with axonal developmental defects that has material basis in homozygous or compound heterozygous mutation in the KIF26A gene on chromosome 14q32.
Identifier: DOID:0061142
Synonyms: CDCBM11
Parent terms: is a autosomal recessive disease; is a complex cortical dysplasia with other brain malformations
